Organism: Homo sapiens
Source: Enrichr
Each entry lists genes associated with a disease.

ACE, IFNA2, ITGB3, MTHFR, AGTR1, GP1BA (Anterior Ischemic Optic Neuropathy)
PROP1, POU1F1, LHX4, SIX3, HESX1, OTX2, GLI2 (Anterior pituitary agenesis)
COL2A1, DDR2, SLC35D1, COL11A1, CFAP410, INPPL1, ADA (Anterior rib cupping)
TGFB1, PRDX6, CHMP4B, PAX6, MMP9 (Anterior subcapsular cataract)
FOXC1, FOXE3, CYP1B1, PAX6, OVOL2, PITX2, VSX1 (Anterior synechiae)
ATXN3, SPAST, ATXN2, ATXN10, CACNA1A, ALDH18A1, ATN1 (Anticipation, Genetic)
MAGI2, ACE, ALB, EXOC5, AGTR1, PLAU, REN, AGT (Anuria)
CCND1, OPA1, IFNB1, MACROH2A2, FHIT, TP53 (Anus Neoplasms)
ACTA2, TGFB2, MMP2, MMP9, FBN1, TGFBR2 (Aortic Aneurysm, Thoracoabdominal)
ACTA2, TGFB3, SMAD4, HES1, FBN1 (Aortic aneurysm and dissection)
C9orf72, FANCD2, APOE, PSEN1, BRCA2, PLAT, L1CAM (Aphasia, Progressive)
LETM1, NELFA, NSD2, ALX4, MSX2, UBR1, DLL4 (Aplasia cutis congenita of scalp)
NOTCH2, ATRX, CTSK, FLNA, COL11A1, TRIM37, DNAI1, RUNX2 (Aplasia of frontal sinus)
CHRND, CHRNA1, IFIH1, CHRNG, TRPV4, DMD (Aplasia of muscle)
MYH3, NOG, TNNT3, TPM2, TNNI2, PIEZO2 (Aplasia of the interphalangeal creases)
WNT7A, GDF5, ROR2, BMPR1B, TP63 (Aplasia/Hypoplasia involving the metacarpal bones)
LMNA, GHR, PRRX1, OTX2, WNT3, PAX3, ZMPSTE24 (Aplasia/Hypoplasia involving the nose)
SMARCB1, NOG, ARID1A, SMARCA4, FIG4 (Aplasia/Hypoplasia of the distal phalanges of the hand)
SMARCB1, SMARCE1, ARID1A, ARID1B, SOX11, SMARCA4, ARID2 (Aplasia/Hypoplasia of the distal phalanx of the 5th finger)
WNT7A, FLNB, GDF5, SHOX, BMPR1B (Aplasia/Hypoplasia of the fibula)
RAB23, BHLHA9, GJA1, PTDSS1, NOG, FIG4 (Aplasia/Hypoplasia of the middle phalanges of the hand)
RAB23, BMP2, NOG, GDF5, BMPR1B (Aplasia/Hypoplasia of the middle phalanges of the toes)
MYCN, BHLHA9, BMP2, GDF5, BMPR1B (Aplasia/Hypoplasia of the middle phalanx of the 2nd finger)
MYCN, BHLHA9, BMP2, GDF5, BMPR1B (Aplasia/Hypoplasia of the middle phalanx of the 5th finger)
VAC14, KCTD1, PIGL, DOLK, TWIST2, PIGN, WNT3, FIG4 (Aplasia/Hypoplasia of the nipples)
GRIP1, FRAS1, PIGL, WNT7A, FREM2, TP63 (Aplasia/Hypoplasia of the phalanges of the hand)
SEMA3E, AK2, CHD7, ATM, ANTXR2 (Aplasia/Hypoplasia of the thymus)
SF3B4, RBM8A, WNT7A, FLNB, TBX3 (Aplasia/Hypoplasia of the ulna)
NR5A1, PSMC3IP, NUP107, FSHR, BMP15, SPIDR (Aplasia/hypoplasia of the uterus)
FCGR3A, FCGR3B, TERT, TERC, IFNG, PRF1, SBDS (Aplastic anemia, idiopathic)
AR, KRT5, CDH1, ERBB2, PGR, PLIN2, ESR1 (Apocrine Carcinoma)
ALDH3A2, CSTB, TPO, NPHP1, APTX (Apraxia, oculomotor, Cogan type)
APOA1, ALDH18A1, APOE, KERA, LDLR, APOB (Arcus Senilis)
ALDH18A1, APOE, KERA, LDLR, APOB (Arcus juvenilis)
APP, MAPT, UBB, STH, APOE, PSEN1, A2M, LDLR (Argyrophilic grain disease)
TMEM138, TMEM237, TMEM216, CC2D2A, CEP290, ZNF423, TMEM231 (Arima syndrome)
SMAD3, GSTA1, PTEN, MIR192, TP53 (Aristolochic Acid Nephropathy)
BRD2, SHOX, ESR1, MIR4713HG, CYP19A1 (Aromatase deficiency)
SMAD3, EFEMP2, TGFB2, MUS81, SLC2A10, TGFBR1, TGFBR2 (Arterial tortuosity)
COL2A1, IL1A, IL1B, IL10, TNF, TNFRSF1B (Arthritis by pattern of joint involvement)

Collection: DisGeNET
